Organism: Homo sapiens
Source: Enrichr library PheWeb 2019
Set type: genes mapped to variants associated with a trait
Resource: http://pheweb.sph.umich.edu/

Genes (17):
- ANAPC16 (anaphase promoting complex subunit 16)
- ASCC1 (activating signal cointegrator 1 complex subunit 1)
- CELSR1 (cadherin EGF LAG seven-pass G-type receptor 1)
- CHST3 (carbohydrate sulfotransferase 3)
- CRPPA (CDP-L-ribitol pyrophosphorylase A)
- FAT4 (FAT atypical cadherin 4)
- FERMT1 (FERM domain containing kindlin 1)
- IGHV1-46 (immunoglobulin heavy variable 1-46)
- IGHV3-48 (immunoglobulin heavy variable 3-48)
- IGHV4-39 (immunoglobulin heavy variable 4-39)
- INTU (inturned planar cell polarity protein)
- PAPPA2 (pappalysin 2)
- SH3PXD2A (SH3 and PX domains 2A)
- SOX6 (SRY-box transcription factor 6)
- SPOCK2 (SPARC (osteonectin), cwcv and kazal like domains proteoglycan 2)
- STAC (SH3 and cysteine rich domain)
- WAC (WW domain containing adaptor with coiled-coil)

Gene list: Separation of retinal layers
